Gene-disease associations from all sources, text mining included, DisGeNET
Organism: Homo sapiens
Each line gives the genes, then the name.

PTCH1, HPGDS -> Basal cell carcinoma, multiple
MLANA, MMP9, SOX10, RTL1 -> Basal cell carcinoma, nodular
PTCH1, SMO -> Basal cell nevus
ALX3, GH1 -> Basal encephalocele
KRT5, KRT14 -> Basal epidermolysis bullosa simplex
SLC19A3, TPK1 -> Basal ganglia disease, biotin-responsive
FTL, CP, MED20 -> Basal ganglion degeneration
GDAP1, PRX, SH3TC2 -> Basal lamina onion bulb formation
BRAF, TERT, CFAP97, TRAP -> Basaloid carcinoma
SMARCAD1 -> Basan syndrome
GJA1 -> Basaran Yilmaz syndrome
CHM, FLVCR1 -> Basilar Artery Stenosis
EBM, ITGA2B, FLVCR1, TSPAN33 -> Basilar artery occlusion
F2, CSF2, KNG1, LAMC2 -> Basilar artery thrombosis
DKK1, TRAF7, MYH3 -> Basilar invagination
ATP1A2, CACNA1A, CACNA1E -> Basilar-Type Migraine
COL5A1, SEMA3E, CHD7, CCNQ, C12orf57 -> Bat ear
TGM1, F13A1, F13B -> Bathing suit ichthyosis
GNPTAB -> Beaking of vertebral bodies T12-L3
C8orf37 -> Beaten bronze macular sheen
CLCN1, SCN4A -> Becker Generalized Myotonia
ACTB -> Becker Nevus Syndrome
FRG1, MYH7, SMCHD1, CD6, CD38 -> Beevor's sign
OPA1, C19orf12 -> Behr syndrome
PLAT, NR4A3 -> Bejel
COPD -> Bendopnoea
CD34 -> Benign Dermal Neoplasm
KCNT1 -> Benign Focal Epilepsy, Childhood
NOTCH4 -> Benign Lymphoproliferative Disorder
HMGA2 -> Benign Mesenchymoma
KCNQ2 -> Benign Neonatal Epilepsy, Nonfamilial
KCNT1 -> Benign Occipital Epilepsy
RYR1 -> Benign Samaritan congenital myopathy
NCAM1, S100A1, S100B -> Benign Schwannoma
BRAF, NRAS, PCM1, RAF1, ZHX2 -> Benign Struma Ovarii
PMS2 -> Benign Supratentorial Neoplasms
ACVR2A, FN1 -> Benign chondrogenic neoplasm
CRX, IMPG1, PLA2G7 -> Benign concentric annular macular dystrophy
DMD -> Benign congenital myopathy
DSC3 -> Benign cyst of ovary
